CDH24 (Homo sapiens): relations recorded in curated interaction databases

CDH24 interacts with CDH12 (BioGRID) [PMID 33961781]; CTNNA3 (IntAct/BioGRID) [PMID 28514442, 33961781]; CTNNB1 (HPRD) [PMID 12734196]; CTNND1 (HPRD) [PMID 12734196]; MOV10 (BioGRID) [PMID 22658674]; NXF1 (BioGRID) [PMID 22658674]; PPP1R16A (IntAct/BioGRID/HPRD) [PMID 16169070].